Disease: Cataplexy and Narcolepsy
Species: Homo sapiens
Database: Rat Genome Database disease ontology annotations
Description: Narcolepsy with cataplexy is a sleep disorder characterized by excessive day-time sleepiness associated with uncontrollable sleep urges and cataplexy (loss of muscle tone often triggered by pleasant emotions).
Identifier: DOID:9004136
Synonyms: narcolepsy-cataplexy syndrome; narcolepsy-cataplexy syndromes; narcolepsy with cataplexy
Parent terms: is a narcolepsy; is a Cataplexy
Evidence codes: IAGP association of genotype and phenotype

Genes annotated directly (2):
- HLA-DQA1 (major histocompatibility complex, class II, DQ alpha 1): susceptibility, IAGP PMID:11179016
- HLA-DQB1 (major histocompatibility complex, class II, DQ beta 1): susceptibility, IAGP PMID:11179016
